Disease: myopathy, congenital proximal, with minicore lesions
Species: Homo sapiens
Database: GenCC gene-disease validity submissions
Identifier: MONDO:0032937

Genes (1):
- FXR1 (FMR1 autosomal homolog 1): limited (autosomal recessive, Ambry Genetics); strong (autosomal recessive, PanelApp Australia) PMID:30770808
